Organism: Homo sapiens
Source: Harmonizome dataset GeneRIF Biological Term Annotations
Set type: biological term
Association: gene-biological term associations from literature-supported statements describing functions of genes
Measurement: association by literature curation

Genes (10):
- ANXA1 (annexin A1)
- ATP2B1 (ATPase plasma membrane Ca2+ transporting 1)
- CD40 (CD40 molecule)
- CD40LG (CD40 ligand)
- CDKN2A (cyclin dependent kinase inhibitor 2A)
- ELANE (elastase, neutrophil expressed)
- MMP7 (matrix metallopeptidase 7)
- MSRB1 (methionine sulfoxide reductase B1)
- SERPINA1 (serpin family A member 1)
- TGFB1 (transforming growth factor beta 1)

Gene list: hle
